# transketolase activity

Organism: Saccharomyces cerevisiae S288C
Source: Gene Ontology annotations
Aspect: molecular function
Evidence codes: IBA biological aspect of ancestor; IEA electronic annotation; IMP mutant phenotype; ISS sequence or structural similarity; RCA reviewed computational analysis

Catalysis of the reversible transfer of a 2-carbon ketol group (CH2OH-CO-) from a ketose phosphate donor to an aldose phosphate acceptor.

Genes annotated directly (2):
- TKL2 (transketolase TKL2): enables, IEA; IBA; RCA (part of pentose-phosphate shunt, non-oxidative branch; occurs in cytosol; has output sedoheptulose 7-phosphate(2-); has output D-glyceraldehyde 3-phosphate(2-)); RCA (part of pentose-phosphate shunt; occurs in cytosol; has input D-erythrose 4-phosphate(2-); has input D-xylulose 5-phosphate(2-); has output beta-D-fructofuranose 6-phosphate(2-)); 1 more
- TKL1 (transketolase TKL1): enables, IMP PMID:8226984; IEA; IBA; RCA (part of pentose-phosphate shunt, non-oxidative branch; occurs in cytosol; has input D-erythrose 4-phosphate(2-); has input D-xylulose 5-phosphate(2-); has output beta-D-fructofuranose 6-phosphate(2-)); 3 more

Identifier: GO:0004802
Parent terms: is a transketolase or transaldolase activity
